# MAP3K20-AS1 (MAP3K20 antisense RNA 1)

Organism: Homo sapiens
Source: LncTarD

Positively regulated targets (1):
- YAP1 (Yes1 associated transcriptional regulator): Ovarian cancer, ceRNA(miR-375), cell proliferation(+);cell metastasis(+);epithelial to mesenchymal transition(+); PMID 30249278

Negatively regulated targets (1):
- CDKN1A (cyclin dependent kinase inhibitor 1A): Colorectal cancer, transcriptional regulation, cell proliferation(+); PMID 30535460
